Organism: Homo sapiens
Source: miEAA, miRTarBase mature

microRNAs (61):
- hsa-miR-6732-5p
- hsa-miR-6514-3p
- hsa-miR-6811-3p
- hsa-miR-30c-1-3p
- hsa-miR-450a-1-3p
- hsa-miR-4686
- hsa-miR-3913-5p
- hsa-miR-8485
- hsa-miR-2392
- hsa-miR-3122
- hsa-miR-3689a-3p
- hsa-miR-6847-5p
- hsa-miR-3119
- hsa-miR-6779-5p
- hsa-miR-197-3p
- hsa-miR-4284
- hsa-miR-210-3p
- hsa-miR-4468
- hsa-miR-6764-5p
- hsa-miR-6813-5p
- hsa-miR-6847-3p
- hsa-miR-3689b-3p
- hsa-miR-6774-5p
- hsa-miR-6753-3p
- hsa-miR-30b-3p
- hsa-miR-144-3p
- hsa-miR-4533
- hsa-miR-3941
- hsa-miR-6884-3p
- hsa-miR-2115-3p
- hsa-miR-6837-5p
- hsa-miR-3202
- hsa-miR-6780a-5p
- hsa-miR-1292-3p
- hsa-miR-4783-5p
- hsa-miR-4257
- hsa-miR-603
- hsa-miR-7107-3p
- hsa-miR-3689c
- hsa-miR-298
- hsa-miR-30c-2-3p
- hsa-miR-361-5p
- hsa-miR-766-5p
- hsa-miR-1273h-5p
- hsa-miR-214-5p
- hsa-miR-362-3p
- hsa-miR-3154
- hsa-miR-6085
- hsa-miR-6165
- hsa-miR-4685-5p
- hsa-miR-887-5p
- hsa-miR-24-3p
- hsa-miR-329-3p
- hsa-miR-564
- hsa-miR-3179
- hsa-miR-1915-3p
- hsa-miR-7846-3p
- hsa-miR-6788-5p
- hsa-miR-4722-5p
- hsa-miR-6513-5p
- hsa-miR-124-3p

microRNA set: EHD2
